Organism: Homo sapiens
Source: miEAA, miRTarBase mature

microRNAs (53):
- hsa-miR-5689
- hsa-miR-548aj-3p
- hsa-miR-6802-5p
- hsa-miR-16-5p
- hsa-miR-548ap-3p
- hsa-miR-6865-5p
- hsa-miR-548bb-3p
- hsa-miR-340-5p
- hsa-miR-548d-3p
- hsa-miR-541-3p
- hsa-miR-548z
- hsa-miR-26b-5p
- hsa-miR-155-5p
- hsa-let-7b-5p
- hsa-miR-562
- hsa-let-7f-5p
- hsa-miR-196b-5p
- hsa-miR-323a-3p
- hsa-miR-548ae-3p
- hsa-miR-4528
- hsa-miR-6815-5p
- hsa-miR-548ah-3p
- hsa-miR-548t-3p
- hsa-miR-3129-5p
- hsa-miR-142-5p
- hsa-miR-483-3p
- hsa-miR-5590-3p
- hsa-miR-548aa
- hsa-miR-3666
- hsa-miR-130a-3p
- hsa-miR-548ac
- hsa-miR-497-3p
- hsa-miR-548am-3p
- hsa-miR-4671-3p
- hsa-miR-548aq-3p
- hsa-miR-199b-3p
- hsa-miR-197-3p
- hsa-miR-454-3p
- hsa-miR-199a-3p
- hsa-miR-654-5p
- hsa-let-7a-5p
- hsa-miR-301b-3p
- hsa-miR-548j-3p
- hsa-miR-301a-3p
- hsa-miR-5589-3p
- hsa-miR-130b-3p
- hsa-miR-196a-5p
- hsa-miR-548x-3p
- hsa-miR-337-3p
- hsa-miR-4295
- hsa-miR-548h-3p
- hsa-miR-15b-5p
- hsa-miR-484

microRNA set: TSPAN3
